Set: PMC1899305__F7
Species: Homo sapiens
Database: Harmonizome dataset PFOCR Pathway Figure Associations 2024
Description: GM-CSF Regulates a PU.1-Dependent Transcriptional Program Determining the Pulmonary Response to LPS (Pathway Figure Optical Character Recognition, )
Study: PMC1899305
Link: https://pfocr.wikipathways.org/figures/PMC1899305__F7.html
Set type: pathway
Association: protein-pathway associations extracted from figures in published literature
Measurement: association by literature curation

Genes (7):
- TIRAP (TIR domain containing adaptor protein)
- TRAF6 (TNF receptor associated factor 6)
- MYD88 (MYD88 innate immune signal transduction adaptor)
- CD14 (CD14 molecule)
- IRAK1 (interleukin 1 receptor associated kinase 1)
- TOLLIP (toll interacting protein)
- MAL (mal, T cell differentiation protein (MAL blood group))
